GO term: signal recognition particle, endoplasmic reticulum targeting
Species: Mus musculus
Database: Gene Ontology annotations
Description: A ribonucleoprotein particle of 325 kDa composed of a 7S (300 nucleotide) RNA molecule and a complex of six different polypeptides. This binds both to the N-terminal signal peptide for proteins destined for the endoplasmic reticulum as they emerge from the large ribosomal subunit and also to the ribosome. This binding arrests further translation thereby preventing the proteins from being released into the cytosol. The SRP-ribosome complex then diffuses to the endoplasmic reticulum where it is bound to the signal recognition particle receptor, which allows resumption of protein synthesis and facilitates the passage of the growing polypeptide chain through the translocon. Through a process involving GTP hydrolysis, the SRP-SRP receptor complex dissociates and SRP returns to the cytosol. Of the six polypeptides of SRP the 54 kDa subunit (SRP54) is the central player. It contains an N-terminal GTPase domain and a C-terminal domain that binds directly to the signal peptide and the SRP RNA. Examples of this component are found in Mus musculus, Saccharomyces cerevisiae and Arabidopsis thaliana.
Identifier: GO:0005786
Synonyms: signal sequence receptor complex; SRP
Parent terms: is a signal recognition particle
Aspect: cellular component
Evidence codes: IBA biological aspect of ancestor; IEA electronic annotation; ISA sequence alignment; ISO sequence orthology

Genes annotated directly (7):
- Srp68 (signal recognition particle 68): part of, IEA; IBA; ISO
- Srp14 (signal recognition particle 14): part of, IEA; IBA; ISO
- Srp19 (signal recognition particle 19): part of, IBA; ISO
- Srp54a (signal recognition particle 54A): part of, IBA; ISO
- Srp54c (signal recognition particle 54C): part of, IBA; IEA; ISO
- Srp72 (signal recognition particle 72): part of, IBA; IEA; ISO; ISA PMID:9857079
- Srp9 (signal recognition particle 9): part of, IBA

Genes annotated directly: part of, IEA (16):
- Rn7s6 (7S RNA 6)
- Gm24514
- Gm24576 (predicted gene, 24576)
- Gm25687
- Gm22649
- Gm25735
- Gm23153
- Gm25072
- Gm22567
- Gm24105 (predicted gene, 24105)
- Gm24809
- Gm24812
- Gm22701
- Gm25574
- Gm26461
- Gm22876
